Organism: Homo sapiens
Source: DGIdb

Targets (5):
- ATAD5 (ATPase family AAA domain containing 5): DTC
- BRCA1 (BRCA1 DNA repair associated): DTC
- GMNN (geminin DNA replication inhibitor): DTC
- IDH1 (isocitrate dehydrogenase (NADP(+)) 1): DTC
- RAB9A (RAB9A, member RAS oncogene family): DTC

Compound: NSC-636948
